Organism: Homo sapiens
Source: Enrichr library GO Cellular Component 2026
Set type: genes annotated to a Gene Ontology cellular component
Resource: http://www.geneontology.org/

Genes (11):
- DYNLL2 (dynein light chain LC8-type 2)
- ATP1A4 (ATPase Na+/K+ transporting subunit alpha 4)
- EXOC4 (exocyst complex component 4)
- ARL13B (ARF like GTPase 13B)
- USH1G (USH1 protein network component sans)
- PHYH (phytanoyl-CoA 2-hydroxylase)
- CFAP96 (cilia and flagella associated protein 96)
- IFTAP (intraflagellar transport associated protein)
- PEX6 (peroxisomal biogenesis factor 6)
- TULP3 (TUB like protein 3)
- C1orf115 (chromosome 1 open reading frame 115)

Set: 9+0 Non-Motile Cilium (GO:0097731)
